GO term: tRNA wobble position uridine thiolation
Species: Xenopus tropicalis
Database: Gene Ontology annotations
Description: The process in which a uridine residue at position 34 in the anticodon of a tRNA is post-transcriptionally thiolated at the C2 position. This process involves transfer of a sulfur from L-cysteine to position C2 by several steps.
Identifier: GO:0002143
Synonyms: tRNA wobble uridine thiolation; wobble position s2U biosynthesis
Parent terms: is a tRNA wobble uridine modification; is a tRNA thio-modification
Child terms with annotated genes: mitochondrial tRNA wobble position uridine thiolation (1)
Aspect: biological process
Evidence codes: IBA biological aspect of ancestor; IEA electronic annotation

Genes annotated directly (4):
- ctu1 (cytosolic thiouridylase subunit 1): involved in, IBA
- mpst (mercaptopyruvate sulfurtransferase): involved in, IBA
- mocs3 (molybdenum cofactor synthesis 3): acts upstream of or within, IEA | involved in, IBA
- ctu2 (cytosolic thiouridylase subunit 2): involved in, IBA

Further genes annotated to more specific terms (1):
- trmu (tRNA mitochondrial 2-thiouridylase)
